# FREM2-AS1

Organism: Homo sapiens
Source: Enrichr library lncHUB lncRNA Co-Expression
Set type: genes whose expression correlates most with the named gene across public RNA-seq samples
Resource: https://amp.pharm.mssm.edu/lnchub/

Genes (100):
- TOMM40 (translocase of outer mitochondrial membrane 40)
- IGDCC3 (immunoglobulin superfamily DCC subclass member 3)
- FBXW12 (F-box and WD repeat domain containing 12)
- MATN4 (matrilin 4)
- OR8D4 (olfactory receptor family 8 subfamily D member 4)
- KIRREL2 (kirre like nephrin family adhesion molecule 2)
- GIPR (gastric inhibitory polypeptide receptor)
- CTRB1 (chymotrypsinogen B1)
- MEST (mesoderm specific transcript)
- CELA2A (chymotrypsin like elastase 2A)
- SMIM32 (small integral membrane protein 32)
- SLC39A14 (solute carrier family 39 member 14)
- REG3G (regenerating family member 3 gamma)
- DLK1 (delta like non-canonical Notch ligand 1)
- BANF2 (BANF family member 2)
- CELA3B (chymotrypsin like elastase 3B)
- IGF2 (insulin like growth factor 2)
- PLA2G1B (phospholipase A2 group IB)
- CLPS (colipase)
- CPA1 (carboxypeptidase A1)
- SYCN (syncollin)
- CTRC (chymotrypsin C)
- FGF8 (fibroblast growth factor 8)
- PNLIP (pancreatic lipase)
- SFRP5 (secreted frizzled related protein 5)
- GP2 (glycoprotein 2)
- TAMM41 (TAM41 mitochondrial translocator assembly and maintenance homolog)
- QPCTL (glutaminyl-peptide cyclotransferase like)
- CLPSL1 (colipase like 1)
- PDX1 (pancreatic and duodenal homeobox 1)
- ZNF223 (zinc finger protein 223)
- CAMK2N2 (calcium/calmodulin dependent protein kinase II inhibitor 2)
- IRF2BP1 (interferon regulatory factor 2 binding protein 1)
- PTGDR2 (prostaglandin D2 receptor 2)
- GATM (glycine amidinotransferase)
- TTI2 (TELO2 interacting protein 2)
- SLC16A12 (solute carrier family 16 member 12)
- FREM2 (FRAS1 related extracellular matrix 2)
- LGALS14 (galectin 14)
- PRSS1 (serine protease 1)
- TENT5C (terminal nucleotidyltransferase 5C)
- ZNF227 (zinc finger protein 227)
- ZNF764 (zinc finger protein 764)
- CT55 (cancer/testis antigen 55)
- NR5A2 (nuclear receptor subfamily 5 group A member 2)
- CUZD1 (CUB and zona pellucida like domains 1)
- ONECUT1 (one cut homeobox 1)
- ZNF222 (zinc finger protein 222)
- NPHS1 (NPHS1 adhesion molecule, nephrin)
- TMED6 (transmembrane p24 trafficking protein 6)
- PNLIPRP1 (pancreatic lipase related protein 1)
- CMTM8 (CKLF like MARVEL transmembrane domain containing 8)
- C10orf120 (chromosome 10 open reading frame 120)
- PRR35 (proline rich 35)
- POMC (proopiomelanocortin)
- SERPINI2 (serpin family I member 2)
- POLR3D (RNA polymerase III subunit D)
- ACTMAP (actin maturation protease)
- IL22RA1 (interleukin 22 receptor subunit alpha 1)
- RBPJL (recombination signal binding protein for immunoglobulin kappa J region like)
- PAFAH1B3 (platelet activating factor acetylhydrolase 1b catalytic subunit 3)
- SMG9 (SMG9 nonsense mediated mRNA decay factor)
- CELA3A (chymotrypsin like elastase 3A)
- KASH5 (KASH domain containing 5)
- PRSS2 (serine protease 2)
- AMY2A (amylase alpha 2A)
- TEX11 (testis expressed 11)
- LGR4 (leucine rich repeat containing G protein-coupled receptor 4)
- GEMIN7 (gem nuclear organelle associated protein 7)
- FAM24B (family with sequence similarity 24 member B)
- CCSER1 (coiled-coil serine rich protein 1)
- ERP27 (endoplasmic reticulum protein 27)
- AQP12A (aquaporin 12A)
- OPA3 (outer mitochondrial membrane lipid metabolism regulator OPA3)
- SPINK1 (serine peptidase inhibitor Kazal type 1)
- CTRB2 (chymotrypsinogen B2)
- POLR1G (RNA polymerase I subunit G)
- FOXA3 (forkhead box A3)
- REG1A (regenerating family member 1 alpha)
- INS-IGF2 (INS-IGF2 readthrough)
- CELA2B (chymotrypsin like elastase 2B)
- SPX (spexin hormone)
- PROKR2 (prokineticin receptor 2)
- CPA2 (carboxypeptidase A2)
- AMY2B (amylase alpha 2B)
- SNRPD2 (small nuclear ribonucleoprotein D2 polypeptide)
- AQP12B (aquaporin 12B)
- PRR19 (proline rich 19)
- RFPL4B (ret finger protein like 4B)
- FBXO46 (F-box protein 46)
- ASIC5 (acid sensing ion channel subunit family member 5)
- PTF1A (pancreas associated transcription factor 1a)
- MS4A13 (membrane spanning 4-domains A13)
- DMWD (DM1 locus, WD repeat containing)
- IQCM (IQ motif containing M)
- CTRL (chymotrypsin like)
- CEL (carboxyl ester lipase)
- GCNT4 (glucosaminyl (N-acetyl) transferase 4)
- MAK16 (MAK16 homolog)
- KCNH7 (potassium voltage-gated channel subfamily H member 7)
